Set: NCI-H1563
Species: Homo sapiens
Database: Harmonizome dataset GDSC Cell Line Gene Expression Profiles
Description: disease: adenocarcinoma; non-small cell lung cancer (Cell Line Ontology, CLO_0008000)
Set type: cell line
Association: gene-cell line associations by differential expression of gene across cell lines
Measurement: gene expression by microarray

High expression (159):
PISD, TUBG2, MFSD1, FBLN1, TLE5, TLE6, ATP5MC3, LAMB2, INPP5J, TLE2, CCL11, NAGLU, GALNT1, PC, GATB, EIF4ENIF1, ZNF219, LRP2, SEMG1, DIO2, RUNDC3B, IGFBP4, SCAMP1, ARMC7, VTN,
C1GALT1C1, SH3BP5, NPPC, SLC22A5, GRINA, DUSP1, PTPN1, TSKU, PDK2, UQCRC1, ATP5MC1, HIBADH, PPP2R1B, SLC16A3, DECR1, GGNBP2, EPHX1, MARCHF6, SLC1A1, MRTFA, MTARC2, NLGN4Y, AKR1B1, COQ6, TNS3,
BTBD3, BAG1, CCR1, TRAM1, NDRG2, EIF2AK1, COXFA4, SLC12A3, ZMAT3, NDUFB1, B4GALT1, LASP1, GLRX, SYNPO, ICE1, CA7, ATXN10, PIP4K2B, BPNT1, UQCRC2, DAP, DNAJC3, SUCLG1, RNF167, COX7B,
PLIN1, IMPA2, MARCO, PSMD3, ITSN1, DOC2A, ITIH3, NSD1, LPL, GGT5, CDK12, CLN5, TRIM68, ACO2, ALDH3A2, WIPF2, TNFRSF1A, SIK2, PLSCR4, ZBTB22, ABCC3, HIGD2A, SNF8, RARA, RMND5B,
GNAL, GRHPR, STAT3, PLOD2, UQCRFS1, IGFBP5, NDUFS6, FAF2, NINJ1, IQGAP2, CHD8, COX7C, TP53I3, SLPI, TIMM22, OGDH, HFE, ATP5PD, STEAP3, APOL2, CRTC3, SLC30A1, POLDIP2, NPR3, NLGN3,
TLN1, NDUFS2, ALDH3A1, BCL3, TUBG1, HIF1A, ETFDH, HEG1, NDUFS8, SLC25A11, UGGT2, NDUFS1, GABRE, PIK3C2B, COA3, TRPV1, ZNF226, TKT, PPME1, SOCS6, TEX264, BIN1, CYP24A1, PSME3, NDFIP1,
UQCR10, ATP6V0E1, VGLL3, SCN10A, PLPP3, ABCC1, WDR6, PLA2G2E, HCG26

Low expression (161):
DHX29, PRR4, COG5, CIAO2B, EXOSC8, NAE1, XPOT, TCF7, CBFB, POLR1C, GPALPP1, DYNC1LI2, FNTA, GRIK2, DIMT1, BUD23, BTBD8, GPR183, POT1, NT5DC3, POLB, ELP1, PLCXD1, SSBP1, AGPAT5,
GPX3, NPTX1, MAPK10, NUP205, ORC5, ISG15, RPA2, TBPL1, CHRNB2, TDP1, RNF6, TPST2, RAP1GAP, DNAJC2, ARHGAP11A, BRF2, PPP1R8, MED31, RUNX2, ODF2, MKRN1, DUSP12, POLR2C, PPIH, PPM1E,
GCC1, ABCE1, NUDC, UBA2, IFRD1, ABI1, SNRPC, MTREX, LOC157562, DUS4L, NOLC1, LRRC40, RBM28, TRMT13, KLRG1, LSM8, CYP17A1, SH2D2A, WDR74, CWF19L1, SIGIRR, MAK16, INCENP, HBA2, KIF2A,
WRN, PCDH11X, PRDM2, METTL5, OR7E37P, DNAJB6, ANKHD1, CMAS, CBL, OR7E47P, ECHDC3, PCDH17, NUP153, CNOT1, THUMPD2, CPB1, FMOD, SOCS2, UTS2, MAGI2, MDFI, MAGOH, COXFA4L2, MYH2, SH3PXD2A,
MGA, TRIM15, FGL1, DHX38, RASGRF1, IARS1, STX12, GPT, LAMA2, KCTD20, REEP4, CSPG4, CCDC59, GDPD3, WDR62, DR1, RPLP0, VTCN1, PLA2G4B, STAP2, PUS7, FRS3, DBR1, LUC7L2, EGR3,
SLC29A1, FES, ANKRD40, FXYD7, THY1, BIN3, UPF3B, DPM2, HSPH1, FASTKD3, TCERG1, PFDN2, PDCD5, ZRSR2, RND1, RND2, WBP4, SLC7A1, LSM6, DAZL, PPWD1, POLR3C, DDX21, SLC17A7, NOC3L,
RAMP3, RCBTB1, CHI3L2, CHRM5, CENPS, NOL8, DTX3, PTGDS, SLC6A16, CCND2, EIF3J
